Organism: Homo sapiens
Source: Orphanet rare diseases and associated genes

Associated genes (1):
- USP7 (ubiquitin specific peptidase 7): role in the phenotype, PMID:26365382

Disease: Hao-Fountain syndrome due to 16p13.2 microdeletion
A partial deletion of the short arm of chromosome 16 characterized by developmental delay, intellectual disability, speech delay, autism spectrum disorder, epilepsy, hypogonadism, and hypotonia. The behavioral profile includes impulsivity, compulsivity, stubbornness, manipulative behaviors, temper tantrums, and aggressive behaviors.
Identifier: ORPHA:500055
Parent terms: is a Partial deletion of the short arm of chromosome 16 syndrome; is a Hao-Fountain syndrome
